Phytopseudomonas straminea: curated Gene Ontology annotations
Source: UniProt-GOA
Evidence codes: EXP inferred from experiment; IDA direct assay

(4S)-4-hydroxy-2-oxoglutarate aldolase activity (molecular function, GO:0106009)
- proA (4-hydroxy-4-methyl-2-oxoglutarate aldolase/4-carboxy-4-hydroxy-2-oxoadipate aldolase): enables, EXP PMID:11826967; enables, EXP PMID:2229032

(R,S)-4-hydroxy-2-oxoglutarate aldolase activity (molecular function, GO:0008700)
- proA: enables, IDA PMID:11826967

4-hydroxy-4-methyl-2-oxoglutarate aldolase activity (molecular function, GO:0047443)
- proA: enables, EXP PMID:2229032; enables, IDA PMID:11826967

oxaloacetate decarboxylase activity (molecular function, GO:0008948)
- proA: enables, EXP PMID:2229032; enables, IDA PMID:11826967

3,4-dihydroxybenzoate catabolic process (biological process, GO:0019619)
- proA: involved in, IDA PMID:11826967
